Organism: Homo sapiens
Source: GenCC gene-disease validity submissions

Genes (1):
- TNPO2 (transportin 2): strong (autosomal dominant, Labcorp Genetics (formerly Invitae)) PMID:23033978 PMID:34314705; strong (autosomal dominant, PanelApp Australia) PMID:34314705; limited (autosomal dominant, G2P) PMID:34314705

Disease: intellectual developmental disorder with hypotonia, impaired speech, and dysmorphic facies
Identifier: MONDO:0859197
